Organism: Homo sapiens
Source: Enrichr library CellMarker Augmented 2021
Set type: marker genes of a cell type
Resource: http://biocc.hrbmu.edu.cn/CellMarker/

Genes (98):
ACSL6, AOAH, ARHGAP9, B3GAT1, BACH2, C11orf21, CD247, CD300A, CD300E, CD8B, CELF2, CLEC4E, CMTM5, CSF3R, CX3CR1, CXCR2, ELMO1, FCGR3A, FCGR3B, FCN1, FCRL6, FGFBP2, FPR1, FYN, GAS7,
GLT1D1, GNG2, GNLY, GPRIN3, GZMH, GZMK, HRH2, IL18RAP, IPCEF1, JAKMIP1, JAKMIP2, KCNA3, KIR2DL1, KIR2DL3, KIR3DL1, KLRD1, KLRG1, KLRK1, LILRA1, LILRA2, LILRA5, LRRC25, MEFV, MLC1, MYO1F,
NCAM1, NCOA1, NCR1, NFAM1, NHSL2, NKG7, NLRP12, NME8, NMUR1, NTNG2, OLIG1, P2RY13, PDE1B, PHACTR1, PLEKHO1, PLXNC1, PRAM1, PRF1, PRKCB, PROK2, PTGDR, RASGRP2, RASGRP4, RASSF2, RNF175,
SCML4, SEMA4D, SEZ6L, SH2D1B, SH2D3C, SIGLEC10, SIGLEC7, SIGLEC9, SLA, SLC11A1, SLC24A4, SPOCK2, SYT11, TBX21, TKTL1, TNRC6C, TRDC, TSPAN32, TYROBP, YPEL1, ZEB2, ZNF333, ZNF683

Gene list: Natural Killer cell:Lymph Node
